Organism: Homo sapiens
Source: ChEA3, GTEx co-expression library
Content: the 300 genes whose expression follows the factor's most closely across GTEx samples

Co-expressed genes (300):
KRT23, PNPLA1, KLC3, ATP6V1C2, TFAP2A, CTNNBIP1, KCNK7, FAM110A, TET3, KRT80, EFNA4, COL17A1, EFNA3, DMKN, TMPRSS13, DSG1, TINCR, PERP, THEM5, KCNN4, TUFT1, PKP1, POU2F3, RNF227, KLK5,
LIPM, LY6G6C, SERPINA12, ACER1, ITPRID1, HS3ST6, TMEM45A, DEGS1, DSC3, BPIFC, ABCA12, SLC46A2, ALOXE3, DSC1, ABHD12B, KRT10, CASP14, ANKRD35, ACVR1B, KRTDAP, NKPD1, IFFO2, WFDC5, DSP, FOXN1,
EPHB3, ZNF750, SBSN, KLK7, GATA3, POF1B, TRIM29, GJB3, TFAP2C, KRT1, TMEM154, CAMSAP3, ZNF385A, ADGRF2P, GAN, PLA2G4F, TGM5, NECTIN4, DLX5, LGALS7, DLX3, NIPAL4, SPPL3, TNFRSF19, AATBC,
SERPINB5, GJB4, CLDN1, ZBTB7B, HOXC13-AS, CLEC2A, RDH12, ASCL2, ALOX12B, ETV3, SDR42E1, TNS4, LGALSL, N4BP1, PSAPL1, MARK2, SERPINB7, ADGRF4, SDR9C7, C2CD4D, IL20RA, ASPRV1, SACK1C, AADACL2, HR,
RPS6KB2, JUP, CASZ1, BICD2, CDSN, CDHR1, MPZL3, PLA2G4E, LINC00640, CD1A, EXPH5, IRX2, CALML5, CYP4F22, BNIPL, TP63, RNF39, IRF6, KPRP, KPLCE, RAPGEFL1, FLG, TLCD3A, LINC01550, MAP3K1,
MLANA, GSDMA, SACK1B, LYPD5, LINC02247, TRPV4, UNC93A, LHFPL7, LORICRIN, RALBP1, LAMTOR4, LAMB4, BCL11B, PARD6G, PPP1R13L, RAB40C, VANGL2, GRHL2, LTB4R, SACK1G, TYR, STARD5, CAPNS2, KLRF2, KLK11,
SPTSSB, IGFL3, HOPX, IGFL2, MYCL, CRACR2A, XKRX, ELOVL4, SLC39A2, LINC01805, ATP13A5, EDDM13, SERPINB8, TRIM35, CARD14, IL20RB, VAV3, MUC7, CERS3, ARHGEF19, BLOC1S3, PLPP2, AHNAK2, DEGS2, KRT14,
LCE2B, GAL3ST4, TRPM1, LIPK, SLC37A2, RORA, SYT8, EPHB6, FLG2, OSBPL2, PLA2G2F, LIMK2, TMEM254, REEP4, WNT7B, CBX4, EPHX3, PNLIPRP3, LYPD6B, XCR1, BLMH, DCT, TESK2, DLX4, KRT77,
RDH13, NDEL1, LRP4-AS1, PGAP2, SLITRK6, CDC42BPG, CD44, SH3BP2, CD207, C6orf15, CA6, IL36RN, DGCR2, TNFRSF18, RAB3D, PKP3, CCL28, IL37, ADCK2, NOD2, ZG16B, LCE1C, IL36R, IL36B, PGLYRP3,
GPR87, RASSF10, DNASE1L2, LIPN, DAPL1, HELT, TUT7, TRIM62, KLF4, GJB5, IRX4, GLTP, SLC61A1, ATP7A, WNT3, TCN1, ACVR2A, LCE1A, SLC28A3, BCL11A, ALDH3B2, LCE1B, KRT73-AS1, CARD18, SLPI,
CWH43, PIGC, PITPNA, TCHP, TOP6BL, MANSC1, KRT2, KLF3, FGF22, SDC1, AACS, FGFR3, LTB4R2, IRX3, SPTLC3, KLF5, TFCP2L1, CPA4, LCE2C, LCE5A, TMEM86A, SP6, ARHGEF5, LINC00885, SGPL1,
LCE6A, CENPP, IL38, GLYATL2, UGT3A2, SUFU, MAML3, LINC02570, LRIT2, PLA2G4E-AS1, COL7A1, DLK2, PGLYRP4, ANKK1, LINC00681, ZNF273, C3orf52, TREX2, ATP6V1B1, MLIP-IT1, GRHL1, WNT4, SERPINB12, GGT6, IL17RE

Transcription factor: OTX1 (orthodenticle homeobox 1)
